lysophosphatidic acid binding (GO:0035727)
Homo sapiens, miEAA, GO Annotations indirect mature

microRNAs (141):
hsa-miR-520h, hsa-miR-301b-3p, hsa-miR-219b-3p, hsa-miR-522-3p, hsa-miR-2110, hsa-miR-1976, hsa-miR-7854-3p, hsa-miR-6841-3p, hsa-miR-4687-5p, hsa-miR-4757-5p, hsa-miR-6763-5p, hsa-miR-6716-5p, hsa-miR-6832-5p, hsa-miR-6727-3p, hsa-miR-4309, hsa-miR-6859-5p, hsa-miR-4794, hsa-miR-454-3p, hsa-miR-6810-5p, hsa-miR-6823-5p, hsa-miR-6742-3p, hsa-miR-615-3p, hsa-miR-7151-3p, hsa-miR-6852-5p, hsa-miR-208b-5p,
hsa-miR-339-5p, hsa-miR-4722-3p, hsa-miR-6813-3p, hsa-miR-197-3p, hsa-miR-1343-3p, hsa-miR-6765-3p, hsa-miR-338-5p, hsa-miR-590-3p, hsa-miR-324-5p, hsa-miR-6516-5p, hsa-miR-5010-3p, hsa-miR-224-3p, hsa-miR-6817-5p, hsa-miR-4295, hsa-miR-23b-5p, hsa-miR-130b-5p, hsa-miR-4279, hsa-miR-2113, hsa-miR-3191-3p, hsa-miR-7-5p, hsa-miR-4524b-3p, hsa-miR-186-3p, hsa-miR-15b-5p, hsa-miR-4727-5p, hsa-miR-1289,
hsa-miR-6880-5p, hsa-miR-1297, hsa-miR-1915-5p, hsa-miR-3150a-3p, hsa-miR-501-5p, hsa-miR-5589-5p, hsa-miR-4731-5p, hsa-miR-3125, hsa-miR-6744-3p, hsa-miR-4701-5p, hsa-miR-6778-3p, hsa-miR-1228-3p, hsa-miR-192-5p, hsa-miR-4698, hsa-miR-4271, hsa-miR-150-5p, hsa-miR-4725-3p, hsa-miR-3916, hsa-miR-6783-3p, hsa-miR-6856-5p, hsa-miR-335-5p, hsa-miR-4735-5p, hsa-miR-4465, hsa-miR-92b-5p, hsa-miR-30a-3p,
hsa-miR-301a-3p, hsa-miR-5092, hsa-miR-26b-5p, hsa-miR-6499-3p, hsa-miR-4438, hsa-miR-2054, hsa-miR-450a-2-3p, hsa-miR-26a-5p, hsa-miR-29a-3p, hsa-miR-6758-5p, hsa-miR-3666, hsa-miR-3198, hsa-miR-4769-3p, hsa-miR-6807-5p, hsa-miR-520g-3p, hsa-miR-8485, hsa-miR-29c-3p, hsa-miR-4308, hsa-miR-451b, hsa-miR-4775, hsa-miR-411-5p, hsa-miR-320a-3p, hsa-miR-6857-5p, hsa-miR-877-5p, hsa-miR-200c-3p,
hsa-miR-6504-3p, hsa-miR-5189-3p, hsa-miR-381-3p, hsa-miR-4292, hsa-miR-23a-5p, hsa-miR-16-5p, hsa-miR-130b-3p, hsa-miR-215-5p, hsa-miR-7113-3p, hsa-miR-1304-5p, hsa-miR-890, hsa-miR-23a-3p, hsa-miR-4294, hsa-miR-6513-3p, hsa-miR-300, hsa-miR-656-5p, hsa-miR-30e-3p, hsa-miR-939-3p, hsa-miR-363-3p, hsa-miR-4763-5p, hsa-miR-3614-5p, hsa-miR-6747-3p, hsa-miR-129-5p, hsa-miR-8062, hsa-miR-208a-5p,
hsa-miR-6134, hsa-miR-6791-5p, hsa-miR-502-5p, hsa-miR-6780b-5p, hsa-miR-130a-3p, hsa-miR-8055, hsa-miR-455-3p, hsa-miR-4524a-3p, hsa-miR-212-5p, hsa-miR-4671-3p, hsa-miR-124-3p, hsa-miR-219a-2-3p, hsa-miR-6878-3p, hsa-miR-184, hsa-miR-664a-5p, hsa-miR-30d-3p
